Gene list: MP_POINTED_SNOUT
Species: Mus musculus
Database: MSigDB 2026.2.Mm, Mammalian Phenotype Ontology
Description: muzzle tapers to a small tip, sharper angle than wild type
Exact source: MP:0000448

Members (10):
- Cbs (cystathionine beta-synthase)
- Egfr (epidermal growth factor receptor)
- Gja1 (gap junction protein, alpha 1)
- Kmt2a (lysine (K)-specific methyltransferase 2A)
- Lef1 (lymphoid enhancer binding factor 1)
- Prdm16 (PR domain containing 16)
- Cask (calcium/calmodulin dependent serine protein kinase)
- Prrx1 (paired related homeobox 1)
- Pax7 (paired box 7)
- Mks1 (MKS transition zone complex subunit 1)
